GO term: calyx of Held
Species: Mus musculus
Database: Gene Ontology annotations
Description: The terminal specialization of a calyciferous axon which forms large synapses in the mammalian auditory central nervous system.
Identifier: GO:0044305
Parent terms: is a axon terminus
Aspect: cellular component
Evidence codes: IDA direct assay; IEA electronic annotation; IMP mutant phenotype; ISO sequence orthology; ISS sequence or structural similarity; NAS non-traceable author statement

Genes annotated directly (23):
- Cplx1 (complexin 1): is active in, IDA PMID:26019341
- Tspoap1 (TSPO associated protein 1): is active in, IDA PMID:26402606; IMP PMID:26402606
- Nos1 (nitric oxide synthase 1, neuronal): is active in, IDA PMID:19038221; IMP PMID:19038221
- Calm3 (calmodulin 3): is active in, IDA PMID:31628181; IMP PMID:31628181; NAS PMID:31628181
- Unc13b (unc-13 homolog B): is active in, IDA PMID:23658173 | located in, IDA (part of brainstem) PMID:23658173; ISS (part of brainstem); IEA
- Prkcg (protein kinase C, gamma): is active in, IDA PMID:24794094; IMP PMID:24794094
- Cplx2 (complexin 2): is active in, IDA PMID:26019341
- Tprg1l (transformation related protein 63 regulated 1 like): is active in, ISO | located in, ISS; ISO
- Unc13c (unc-13 homolog C): is active in, IDA PMID:23658173 | located in, IDA (part of brainstem) PMID:23658173; ISS (part of brainstem); IEA
- Git1 (GIT ArfGAP 1): is active in, IDA PMID:26637799; IMP PMID:26637799
- Kcnk2 (potassium channel, subfamily K, member 2): located in, ISO
- Rimbp2 (RIMS binding protein 2): is active in, IDA PMID:26402606; IMP PMID:26402606; IDA PMID:29967030; IMP PMID:29967030
- Prkcb (protein kinase C, beta): is active in, IDA PMID:21658591; IMP PMID:21658591
- Itsn1 (intersectin 1 (SH3 domain protein 1A)): is active in, IDA PMID:23633571
- Septin5 (septin 5): is active in, IDA PMID:20624595; IMP PMID:20624595
- Actb (actin, beta): is active in, IDA PMID:27840001; IMP PMID:27840001
- Calm1 (calmodulin 1): is active in, IDA PMID:31628181; IMP PMID:31628181; NAS PMID:31628181
- Prkca (protein kinase C, alpha): is active in, IDA PMID:21658591; IMP PMID:21658591
- Kcnc3 (potassium voltage gated channel, Shaw-related subfamily, member 3): is active in, IDA PMID:33508244; IMP PMID:33508244
- Calm2 (calmodulin 2): is active in, IDA PMID:31628181; IMP PMID:31628181
- Actg1 (actin, gamma, cytoplasmic 1): is active in, IDA PMID:27840001; IMP PMID:27840001
- Unc13a (unc-13 homolog A): is active in, IDA PMID:23658173 | located in, IDA (part of brainstem) PMID:23658173; IEA
- Git2 (GIT ArfGAP 2): is active in, IDA PMID:26637799; IMP PMID:26637799

Genes annotated directly: is active in, ISO (10):
Kcnq5, Kcnc4, Ncs1, Glra1, Htr1b, Aak1, Kcna3, Atp1a3, Cacna1a, Kcna1

Genes annotated directly: is active in, ISO; IEA (4):
- Adora1 (adenosine A1 receptor)
- Calb1 (calbindin 1)
- Kcna2 (potassium voltage-gated channel, shaker-related subfamily, member 2)
- Kcnc1 (potassium voltage gated channel, Shaw-related subfamily, member 1)
